# phosphatidylcholine floppase activity

Organism: Schizosaccharomyces pombe
Source: Gene Ontology annotations
Aspect: molecular function
Evidence codes: IEA electronic annotation; ISS sequence or structural similarity

Catalysis of the movement of phosphatidylcholine from the cytosolic to the exoplasmic leaflet of a membrane, using energy from the hydrolysis of ATP.

Genes annotated directly (3):
- SPOM_SPAC4F10.16C (P-type ATPase): enables, ISS; IEA
- dnf1 (P-type ATPase): enables, ISS; IEA
- dnf2 (phospholipid-transporting ATPase): enables, ISS; IEA

Identifier: GO:0090554
Synonyms: phosphatidylcholine floppase activity (cytosolic to exoplasmic leaflet)
Parent terms: is a phosphatidylcholine intramembrane carrier activity; is a floppase activity
